Organism: Homo sapiens
Source: Orphanet rare diseases and associated genes

Associated genes (1):
- ITPR1 (inositol 1,4,5-trisphosphate receptor type 1): disease-causing germline mutation(s), PMID:22986007

Disease: Spinocerebellar ataxia type 29
An autosomal dominant cerebellar ataxia type I that is characterized by very slowly progressive or non-progressive ataxia, dysarthria, oculomotor abnormalities and intellectual disability.
Identifier: ORPHA:208513
Parent terms: is a Autosomal dominant cerebellar ataxia type I
